Organism: Bos taurus
Source: Gene Ontology annotations
Aspect: biological process
Evidence codes: IBA biological aspect of ancestor; IEA electronic annotation; ISS sequence or structural similarity

Genes annotated directly (3):
- ALYREF (Aly/REF export factor): involved in, ISS
- TPR (translocated promoter region, nuclear basket protein): involved in, IEA
- RBM33 (RNA binding motif protein 33): involved in, IEA

Genes annotated directly: involved in, IBA (7):
NUP62, NUP155, POM121C, RAE1, NUP98, NUP153, NUP214

Further genes annotated to more specific terms (49):
DDX19A DDX25 DDX39B EIF4A3 EIF4E ENY2 FMR1 FYTTD1 G5E619 GLE1 HNRNPA2B1 LOC132344734 LOC132346044 LOC615581 LOC785244 MAGOH MCM3AP NCBP1 NCBP2 NCBP3 NUP107 NUP133 NUP160 NUP85 NUP93
NXF1 NXF2 NXF3 NXT1 NXT2 PABPN1 PCID2 PHAX POLDIP3 RAN RBM15B SARNP SEM1 SRSF3 THOC1 THOC2 THOC3 THOC5 THOC6 THOC7 XPO1 XPO5 XPOT ZC3H11D

GO term: RNA export from nucleus
The directed movement of RNA from the nucleus to the cytoplasm.
Identifier: GO:0006405
Synonyms: RNA export from cell nucleus; RNA export out of nucleus; RNA transport from nucleus to cytoplasm; RNA-nucleus export
Parent terms: is a RNA transport; is a nuclear export
Child terms with annotated genes: mRNA export from nucleus (49); snRNA export from nucleus (4); tRNA export from nucleus (1); pre-miRNA export from nucleus (1)
